# GO0048861 leukemia inhibitory factor signaling pathway

Organism: Rattus norvegicus
Source: miEAA, miRWalk GO mature

microRNAs (1):
rno-miR-494-3p
